Gene list: PMC5839790 F1
Species: Homo sapiens
Database: Enrichr library PFOCR Pathways 2023
Study: PMC5839790
Set type: genes read from a pathway figure of a published paper
Resource: https://pfocr.wikipathways.org/

Genes (16):
RUBCN, UVRAG, SNAP29, ATG7, VAMP8, ATG3, STX4, ATG5, SNAP23, ULK1, STX17, STX3, HMGB1, ATG13, ULK2, ATG14
